Organism: Homo sapiens
Source: GenCC gene-disease validity submissions

Genes (1):
- FIG4 (FIG4 phosphoinositide 5-phosphatase): definitive (autosomal recessive, Ambry Genetics); strong (autosomal recessive, Labcorp Genetics (formerly Invitae)) PMID:169431 PMID:20630877; definitive (autosomal recessive, Laboratory for Molecular Medicine); supportive (autosomal recessive, Orphanet) PMID:20301641 PMID:24228289

Disease: Charcot-Marie-Tooth disease type 4J
Identifier: MONDO:0012640
